Organism: Mus musculus
Source: miEAA, miRTarBase mature

microRNAs (5):
- mmu-miR-1192
- mmu-miR-124-3p
- mmu-miR-30e-5p
- mmu-miR-340-5p
- mmu-miR-495-3p

microRNA set: Arfip1
